# 23132-87

Organism: Homo sapiens
Source: Harmonizome dataset Sanger Dependency Map Cancer Cell Line Proteomics
Set type: cell line
Association: gene-cell line associations by differential expression of genes across cell lines
Measurement: protein expression by mass spectrometry

cell line derived from Gastric Carcinoma Tumour (Cell Model Passports, SIDM00980)

Higher abundance (100):
- ABLIM1 (actin binding LIM protein 1)
- ACADS (acyl-CoA dehydrogenase short chain)
- ACADSB (acyl-CoA dehydrogenase short/branched chain)
- ACBD5 (acyl-CoA binding domain containing 5)
- AGR2 (anterior gradient 2, protein disulphide isomerase family member)
- AKAP1 (A-kinase anchoring protein 1)
- ALDH2 (aldehyde dehydrogenase 2 family member)
- ALDH6A1 (aldehyde dehydrogenase 6 family member A1)
- AP1G1 (adaptor related protein complex 1 subunit gamma 1)
- ASCC3 (activating signal cointegrator 1 complex subunit 3)
- BCAM (basal cell adhesion molecule (Lutheran blood group))
- BLOC1S4 (biogenesis of lysosomal organelles complex 1 subunit 4)
- C8orf82 (chromosome 8 open reading frame 82)
- CHMP2B (charged multivesicular body protein 2B)
- COQ9 (coenzyme Q9)
- CREG1 (cellular repressor of E1A stimulated genes 1)
- CROCC (ciliary rootlet coiled-coil, rootletin)
- CRYZ (crystallin zeta)
- CSNK1A1 (casein kinase 1 alpha 1)
- CST3 (cystatin C)
- CYB5B (cytochrome b5 type B)
- CYC1 (cytochrome c1)
- DACH1 (dachshund family transcription factor 1)
- DARS2 (aspartyl-tRNA synthetase 2, mitochondrial)
- DDAH1 (dimethylarginine dimethylaminohydrolase 1)
- DECR1 (2,4-dienoyl-CoA reductase 1)
- DHRS4 (dehydrogenase/reductase 4)
- DLD (dihydrolipoamide dehydrogenase)
- DMAP1 (DNA methyltransferase 1 associated protein 1)
- DUS3L (dihydrouridine synthase 3 like)
- EBAG9 (estrogen receptor binding site associated antigen 9)
- FAM162A (family with sequence similarity 162 member A)
- FDXR (ferredoxin reductase)
- FXYD3 (FXYD domain containing ion transport regulator 3)
- GLE1 (GLE1 RNA export mediator)
- GNPNAT1 (glucosamine-phosphate N-acetyltransferase 1)
- GOT1 (glutamic-oxaloacetic transaminase 1)
- HMGCL (3-hydroxy-3-methylglutaryl-CoA lyase)
- HSD17B8 (hydroxysteroid 17-beta dehydrogenase 8)
- HSPA4L (heat shock protein family A (Hsp70) member 4 like)
- IDH1 (isocitrate dehydrogenase (NADP(+)) 1)
- KGD4 (alpha-ketoglutarate dehydrogenase subunit 4)
- KRT75 (keratin 75)
- LANCL1 (LanC like glutathione S-transferase 1)
- LHPP (phospholysine phosphohistidine inorganic pyrophosphate phosphatase)
- LOC105371242
- LOC105371637 (uncharacterized LOC105371637)
- MGST3 (microsomal glutathione S-transferase 3)
- MIPEP (mitochondrial intermediate peptidase)
- MISP (mitotic spindle positioning)
- MLPH (melanophilin)
- MORF4L1 (mortality factor 4 like 1)
- MYO18A (myosin XVIIIA)
- MYO1D (myosin ID)
- NAPRT (nicotinate phosphoribosyltransferase)
- NCF4 (neutrophil cytosolic factor 4)
- NDUFB1 (NADH:ubiquinone oxidoreductase subunit B1)
- NQO1 (NAD(P)H quinone dehydrogenase 1)
- NUP210 (nucleoporin 210)
- OCIAD1 (OCIA domain containing 1)
- OCIAD2 (OCIA domain containing 2)
- OPLAH (5-oxoprolinase, ATP-hydrolysing)
- PCK2 (phosphoenolpyruvate carboxykinase 2, mitochondrial)
- PDHB (pyruvate dehydrogenase E1 subunit beta)
- PDHX (pyruvate dehydrogenase complex component X)
- PDSS2 (decaprenyl diphosphate synthase subunit 2)
- PLA2G4A (phospholipase A2 group IVA)
- PLCG1 (phospholipase C gamma 1)
- PPA2 (inorganic pyrophosphatase 2)
- PRKACA (protein kinase cAMP-activated catalytic subunit alpha)
- PRODH (proline dehydrogenase 1)
- PYGB (glycogen phosphorylase B)
- RBM47 (RNA binding motif protein 47)
- RBM7 (RNA binding motif protein 7)
- S100A14 (S100 calcium binding protein A14)
- S100A16 (S100 calcium binding protein A16)
- S100A6 (S100 calcium binding protein A6)
- S100P (S100 calcium binding protein P)
- SACK1H (scaffolding CK1 anchoring protein H)
- SCRIB (scribble planar cell polarity protein)
- SERPINB5 (serpin family B member 5)
- SIPA1 (signal-induced proliferation-associated 1)
- SLC12A2 (solute carrier family 12 member 2)
- SLC4A2 (solute carrier family 4 member 2)
- SLC67A1 (solute carrier family 67 member 1)
- SLK (STE20 like kinase)
- SPAG1 (sperm associated antigen 1)
- SUCLA2 (succinate-CoA ligase ADP-forming subunit beta)
- TBC1D9B (TBC1 domain family member 9B)
- TESC (tescalcin)
- TIMM44 (translocase of inner mitochondrial membrane 44)
- TP53BP1 (tumor protein p53 binding protein 1)
- TRIM4 (tripartite motif containing 4)
- TRPM4 (transient receptor potential cation channel subfamily M member 4)
- TSC2 (TSC complex subunit 2)
- TXNDC12 (thioredoxin domain containing 12)
- UQCR10 (ubiquinol-cytochrome c reductase, complex III subunit X)
- UQCRB (ubiquinol-cytochrome c reductase binding protein)
- UQCRC2 (ubiquinol-cytochrome c reductase core protein 2)
- UTP20 (UTP20 small subunit processome component)

Lower abundance (98):
- MAP7D3 (MAP7 domain containing 3)
- ANKHD1 (ankyrin repeat and KH domain containing 1)
- QKI (QKI, KH domain containing RNA binding)
- CNN3 (calponin 3)
- SUPT4H1 (SPT4 homolog, DSIF elongation factor subunit)
- CD99 (CD99 molecule (Xg blood group))
- SMCHD1 (structural maintenance of chromosomes flexible hinge domain containing 1)
- TRIM33 (tripartite motif containing 33)
- MIB1 (MIB E3 ubiquitin protein ligase 1)
- MIOS (meiosis regulator for oocyte development)
- WNK1 (WNK lysine deficient protein kinase 1)
- ORC4 (origin recognition complex subunit 4)
- FLVCR1 (FLVCR choline and heme transporter 1)
- ORC2 (origin recognition complex subunit 2)
- FXR1 (FMR1 autosomal homolog 1)
- SMC3 (structural maintenance of chromosomes 3)
- VPS26B (VPS26 retromer complex component B)
- IL6ST (interleukin 6 cytokine family signal transducer)
- CEP44 (centrosomal protein 44)
- ELMO2 (engulfment and cell motility 2)
- INTS6 (integrator complex subunit 6)
- DPF2 (double PHD fingers 2)
- SHMT2 (serine hydroxymethyltransferase 2)
- KIFC1 (kinesin family member C1)
- PLOD2 (procollagen-lysine,2-oxoglutarate 5-dioxygenase 2)
- PDS5B (PDS5 cohesin associated factor B)
- RGS19 (regulator of G protein signaling 19)
- DHPS (deoxyhypusine synthase)
- TMEM223 (transmembrane protein 223)
- ALDH7A1 (aldehyde dehydrogenase 7 family member A1)
- ZNF687 (zinc finger protein 687)
- GTF2H5 (general transcription factor IIH subunit 5)
- SHKBP1 (SH3KBP1 binding protein 1)
- SMC6 (structural maintenance of chromosomes 6)
- POC1B (POC1 centriolar protein B)
- CKS1B (CDC28 protein kinase regulatory subunit 1B)
- MDC1 (mediator of DNA damage checkpoint 1)
- INPP5D (inositol polyphosphate-5-phosphatase D)
- SCCPDH (saccharopine dehydrogenase (putative))
- NOTCH2 (notch receptor 2)
- SUSD6 (sushi domain containing 6)
- NFRKB (nuclear factor related to kappaB binding protein)
- RPS15 (ribosomal protein S15)
- VKORC1 (vitamin K epoxide reductase complex subunit 1)
- RBMX2 (RNA binding motif protein X-linked 2)
- CERS6 (ceramide synthase 6)
- HYI (hydroxypyruvate isomerase (putative))
- KIF4A (kinesin family member 4A)
- MOCS3 (molybdenum cofactor synthesis 3)
- NRBP1 (nuclear receptor binding protein 1)
- MLKL (mixed lineage kinase domain like pseudokinase)
- WDR26 (WD repeat domain 26)
- RAI1 (retinoic acid induced 1)
- PLSCR3 (phospholipid scramblase 3)
- SMARCB1 (SWI/SNF related BAF chromatin remodeling complex subunit B1)
- USP48 (ubiquitin specific peptidase 48)
- BLVRA (biliverdin reductase A)
- GOSR2 (golgi SNAP receptor complex member 2)
- FSCN1 (fascin actin-bundling protein 1)
- DCD (dermcidin)
- SMC1A (structural maintenance of chromosomes 1A)
- KDM4A (lysine demethylase 4A)
- NKAP (NFKB activating protein)
- MBD1 (methyl-CpG binding domain protein 1)
- DDX10 (DEAD-box helicase 10)
- CNPY3 (canopy FGF signaling regulator 3)
- TSEN34 (tRNA splicing endonuclease subunit 34)
- CNOT7 (CCR4-NOT transcription complex subunit 7)
- IRF6 (interferon regulatory factor 6)
- TP53 (tumor protein p53)
- IGF2BP2 (insulin like growth factor 2 mRNA binding protein 2)
- FARP1 (FERM, ARH/RhoGEF and pleckstrin domain protein 1)
- HSPH1 (heat shock protein family H (Hsp110) member 1)
- BIRC5 (baculoviral IAP repeat containing 5)
- CGGBP1 (CGG triplet repeat binding protein 1)
- CUL4B (cullin 4B)
- LGALS9 (galectin 9)
- UNC119 (unc-119 lipid binding chaperone)
- SLN (sarcolipin)
- RNF11 (ring finger protein 11)
- LOC105371061
- MME (membrane metalloendopeptidase)
- PI4KB (phosphatidylinositol 4-kinase beta)
- IPO7 (importin 7)
- TMEM43 (transmembrane protein 43)
- ARMCX4 (armadillo repeat containing X-linked 4)
- RAD50 (RAD50 double strand break repair protein)
- CDYL (chromodomain Y like)
- GTF3C1 (general transcription factor IIIC subunit 1)
- UCKL1 (uridine-cytidine kinase 1 like 1)
- BCL7C (BAF chromatin remodeling complex subunit BCL7C)
- VPS51 (VPS51 subunit of GARP complex)
- ZBTB21 (zinc finger and BTB domain containing 21)
- VIS1 (viral integration site 1)
- PSMB10 (proteasome 20S subunit beta 10)
- PBRM1 (polybromo 1)
- GNE (glucosamine (UDP-N-acetyl)-2-epimerase/N-acetylmannosamine kinase)
- GINS3 (GINS complex subunit 3)

Link: https://cellmodelpassports.sanger.ac.uk/passports/SIDM00980
